Organism: Homo sapiens
Source: Gene Ontology annotations
Aspect: biological process
Evidence codes: IBA biological aspect of ancestor; IDA direct assay; IMP mutant phenotype

Genes annotated directly (11):
- DKC1 (dyskerin pseudouridine synthase 1): involved in, IBA
- PUS1 (pseudouridine synthase 1): involved in, IDA PMID:31477916; IDA PMID:35051350; IBA
- PUS3 (pseudouridine synthase 3): involved in, IBA
- PUS7 (pseudouridine synthase 7): involved in, IMP PMID:28073919; IDA PMID:31477916; IDA PMID:35051350
- PUS7L (pseudouridine synthase 7 like): involved in, IDA PMID:35051350
- PUSL1 (pseudouridine synthase like 1): involved in, IBA
- RPUSD2 (RNA pseudouridine synthase domain containing 2): involved in, IDA PMID:31477916; IDA PMID:35051350
- RPUSD3 (RNA pseudouridine synthase D3): involved in, IMP (occurs in mitochondrial matrix) PMID:27974379
- RPUSD4 (RNA pseudouridine synthase D4): involved in, IDA PMID:35051350
- TRUB1 (TruB pseudouridine synthase family member 1): involved in, IDA PMID:28073919; IDA PMID:31477916; IBA
- TRUB2 (TruB pseudouridine synthase family member 2): involved in, IMP (occurs in mitochondrial matrix) PMID:27974379; IDA PMID:31477916; IBA

GO term: mRNA pseudouridine synthesis
The intramolecular conversion of uridine to pseudouridine in an mRNA molecule.
Identifier: GO:1990481
Synonyms: mRNA pseudouridylation
Parent terms: is a pseudouridine synthesis; is a mRNA modification
